Organism: Homo sapiens
Source: Enrichr library BioPlex 2017
Set type: proteins that physically interact with the named protein or belong to its complex
Resource: http://bioplex.hms.harvard.edu/

Genes (10):
CIP2A, DPP9, FAM114A2, ITGB5, LRRC4C, MID1, POMT2, TBCD, TNPO2, XPO4

Set: LRRC4
